GO term: hydroxyproline O-arabinosyltransferase activity
Species: Arabidopsis thaliana
Database: Gene Ontology annotations
Description: Catalysis of the reaction: trans-4-hydroxy-L-prolyl-[protein] + UDP-beta-L-arabinofuranose = H+ + O-(beta-L-arabinofuranosyl)-trans-4-hydroxy-L-prolyl-[protein] + UDP.
Identifier: GO:1990585
Synonyms: HPAT
Parent terms: is a pentosyltransferase activity
Aspect: molecular function
Evidence codes: IBA biological aspect of ancestor; IDA direct assay; IEA electronic annotation

Genes annotated directly (3):
- AT5G13500 (Hyp O-arabinosyltransferase-like protein): enables, IDA PMID:24036508; IEA; IBA
- AT5G25265 (Hyp O-arabinosyltransferase-like protein): enables, IDA PMID:24036508; IEA; IBA
- AT2G25260 (Hyp O-arabinosyltransferase-like protein): enables, IDA PMID:24036508; IEA; IBA
